C18orf32
Homo sapiens, miEAA, miRTarBase mature

microRNAs (93):
hsa-miR-302b-3p hsa-miR-6867-3p hsa-miR-4433b-5p hsa-miR-6499-3p hsa-miR-6771-3p hsa-miR-4679 hsa-miR-3667-5p hsa-miR-4684-5p hsa-miR-34c-5p hsa-miR-4696 hsa-miR-93-5p hsa-miR-603 hsa-miR-4726-3p hsa-miR-2682-5p hsa-miR-520c-3p hsa-miR-519d-3p hsa-miR-520a-3p hsa-miR-329-3p hsa-miR-451b hsa-miR-34a-5p hsa-miR-512-3p hsa-miR-3609 hsa-miR-302a-3p hsa-miR-3657 hsa-miR-302e
hsa-miR-7977 hsa-miR-520d-3p hsa-miR-4692 hsa-miR-302d-3p hsa-miR-3613-3p hsa-miR-449c-5p hsa-miR-106b-5p hsa-miR-6514-3p hsa-miR-6840-3p hsa-miR-20a-5p hsa-miR-8075 hsa-miR-373-3p hsa-miR-186-5p hsa-miR-548ah-5p hsa-miR-6733-3p hsa-miR-8485 hsa-miR-150-5p hsa-miR-6501-3p hsa-miR-520e-3p hsa-miR-372-3p hsa-miR-4789-5p hsa-miR-532-3p hsa-miR-106a-5p hsa-miR-29a-5p hsa-miR-20b-5p
hsa-miR-520b-3p hsa-miR-4633-5p hsa-miR-6513-5p hsa-miR-362-3p hsa-miR-5011-5p hsa-miR-532-5p hsa-miR-4713-5p hsa-miR-6811-3p hsa-miR-34b-5p hsa-miR-190a-3p hsa-miR-4803 hsa-miR-1915-3p hsa-miR-2116-3p hsa-miR-6849-3p hsa-miR-630 hsa-miR-450a-1-3p hsa-miR-196a-3p hsa-miR-449a hsa-miR-466 hsa-miR-340-3p hsa-miR-4786-5p hsa-miR-4293 hsa-miR-802 hsa-miR-6827-3p hsa-miR-17-5p
hsa-miR-526b-3p hsa-miR-4796-3p hsa-miR-383-3p hsa-miR-4433a-5p hsa-miR-3913-5p hsa-miR-4514 hsa-miR-1277-5p hsa-miR-214-5p hsa-miR-302c-3p hsa-miR-629-3p hsa-miR-3941 hsa-miR-4643 hsa-miR-6764-5p hsa-miR-887-5p hsa-miR-4789-3p hsa-miR-449b-5p hsa-miR-1283 hsa-miR-3122
